Organism: Homo sapiens
Source: Gene Ontology annotations
Aspect: biological process
Evidence codes: IDA direct assay; IMP mutant phenotype

Genes annotated directly (6):
- LCMT1 (leucine carboxyl methyltransferase 1): acts upstream of or within, IMP PMID:17724024
- SNRPB (small nuclear ribonucleoprotein polypeptides B and B1): acts upstream of or within, IDA PMID:18495660
- ETF1 (eukaryotic translation termination factor 1): acts upstream of or within, IDA PMID:18539146
- SNRPD3 (small nuclear ribonucleoprotein D3 polypeptide): acts upstream of or within, IDA PMID:18495660
- GSPT1 (G1 to S phase transition 1): acts upstream of or within, IDA PMID:18539146
- PRDM12 (PR/SET domain 12): acts upstream of or within, IDA PMID:26005867

Further genes annotated to more specific terms (19):
- EEF2KMT (eukaryotic elongation factor 2 lysine methyltransferase)
- NDUFAF7 (NADH:ubiquinone oxidoreductase complex assembly factor 7)
- RAB6A (RAB6A, member RAS oncogene family)
- SETD2 (SET domain containing 2, histone lysine methyltransferase)
- ANTKMT (adenine nucleotide translocase lysine methyltransferase)
- SMYD2 (SET and MYND domain containing 2)
- ASPSCR1 (ASPSCR1 tether for SLC2A4, UBX domain containing)
- NTMT1 (N-terminal Xaa-Pro-Lys N-methyltransferase 1)
- SETD7 (SET domain containing 7, histone lysine methyltransferase)
- VCP (valosin containing protein)
- KMT5A (lysine methyltransferase 5A)
- METTL18 (methyltransferase 18, RPL3 N3(tau)-histidine)
- CSKMT (citrate synthase lysine methyltransferase)
- EHMT1 (euchromatic histone lysine methyltransferase 1)
- VCPKMT (valosin containing protein lysine methyltransferase)
- SETD6 (SET domain containing 6, protein lysine methyltransferase)
- PRMT5 (protein arginine methyltransferase 5)
- EHMT2 (euchromatic histone lysine methyltransferase 2)
- ATPSCKMT (ATP synthase c subunit lysine N-methyltransferase)

GO term: protein methylation
The addition of a methyl group to a protein amino acid. A methyl group is derived from methane by the removal of a hydrogen atom.
Identifier: GO:0006479
Synonyms: protein amino acid methylation
Parent terms: is a protein alkylation; is a macromolecule methylation
Child terms with annotated genes: N-terminal protein amino acid methylation (1); C-terminal protein methylation (1); peptidyl-lysine methylation (15); peptidyl-cysteine methylation (1); peptidyl-arginine methylation (2)
